# menaquinone catabolic process

Organism: Homo sapiens
Source: Harmonizome dataset GO Biological Process Annotations 2023
Set type: biological process
Association: gene-biological process associations from curated gene annotations
Measurement: association by literature curation

The chemical reactions and pathways resulting in the breakdown of menaquinones, any of the quinone-derived compounds synthesized by intestinal bacteria. Structurally, menaquinones consist of a methylated naphthoquinone ring structure and side chains composed of a variable number of unsaturated isoprenoid residues. Menaquinones have vitamin K activity and are known as vitamin K2. (Gene Ontology, GO_0042361)

Genes (3):
CYP4F2, CYP4F11, CYP4F12

Link: http://amigo.geneontology.org/amigo/term/GO_0042361
